Pathway: BIOCARTA_TCYTOTOXIC_PATHWAY
Species: Rattus norvegicus
Database: MSigDB C2, Enrichment Map gene sets
Note: members projected from human orthologs

Genes (12):
Cd2, Cd247, Cd28, Cd3d, Cd3e, Cd3g, Cd8a, Icam1, Itgal, Itgb2, Ptprc, Thy1
